# epithelial cell maturation

Organism: Gallus gallus
Source: Gene Ontology annotations
Aspect: biological process
Evidence codes: IEA electronic annotation; ISS sequence or structural similarity

The developmental process, independent of morphogenetic (shape) change, that is required for an epithelial cell to attain its fully functional state. An epithelial cell is a cell usually found in a two-dimensional sheet with a free surface.

Genes annotated directly (2):
- SIX3 (SIX homeobox 3): involved in, IEA; ISS
- TMEM79 (transmembrane protein 79): involved in, IEA

Identifier: GO:0002070
Parent terms: is a cell maturation; part of epithelial cell development
